Gene set: CHD4 (part 1 of 2)
Species: Homo sapiens
Database: Harmonizome dataset ENCODE Transcription Factor Targets
Description: chromodomain helicase DNA binding protein 4. The product of this gene belongs to the SNF2/RAD54 helicase family. It represents the main component of the nucleosome remodeling and deacetylase complex and plays an important role in epigenetic transcriptional repression. Patients with dermatomyositis develop antibodies against this protein. Somatic mutations in this gene are associated with serous endometrial tumors. Alternative splicing results in multiple transcript variants encoding different isoforms. [provided by RefSeq, Jul 2014] (NCBI Entrez Gene Database, 1108)
Link: http://www.ncbi.nlm.nih.gov/gene/1108
Set type: transcription factor
Association: target gene-transcription factor associations by binding of transcription factor near transcription start site of gene
Measurement: transcription factor DNA-binding by ChIP-seq

Genes (3580):
MYC, SLC33A2, PRKAR2B, MIR4716, RARA, NME1, GSTP1, TWSG1, UHMK1, CACTIN-AS1, TMEM107, SAMD10, UBAC2-AS1, FERMT3, SPOCD1, HBQ1, DSTYK, SLC35F2, GPR3, ASF1A, DACT3, HIP1, GMPR, SRSF3, HSPA5,
STKLD1, TSNAX, LOC100506023, CCL24, SNAI3, RAD18, TUBB6, ANAPC4, CCND2, GSTO1, MPZL1, PEX10, TATDN3, ATF1, STOX1, ITPK1, FYCO1, RAB2A, PSME2, ID2, MAFG-AS1, SLC30A3, NUDT19, GRB2, KCMF1,
TAL1, CBR4, MAP3K6, PTK7, TOP6BL, MGC12916, ZHX1, SPATA33, OGG1, OSGIN1, AP2A1, ZDHHC24, GPATCH11, ZKSCAN8, MLXIPL, IPPK, NUP210, NNMT, THEMIS2, TATDN2, ASB6, CTTNBP2NL, ZNF292, MIR330, MIR4513,
ITM2B, EIF2AK2, SMIM19, UBE2I, TMEM161A, CXCL2, RPSA, RAB11FIP3, DDB1, PHACTR4, VPS37C, MIR4690, BRWD1, EZH2, DOCK6, BLTP2, CABLES2, SMIM15, VTI1B, BLVRB, TUBA1A, SNORA44, PFN4, ROCK1, NINJ1,
PTK2B, MRPS2, HSP90AB1, LRRC8E, VANGL1, NT5C3A, TRAF3IP2, EXD3, LNX2, ZEB1-AS1, EPB41, SLC35D1, SLC35D2, KCTD13, CHP1, LRRC37A3, BPHL, LRRC25, AAR2, MPRIP, CUL9, MSH2, GMPS, UNC13D, SEMA4B,
EIF5B, HAUS8, TOMM6, PLXNB2, PPP1R15A, TMEM120B, ACSS2, PDGFA, CLPB, CLNS1A, NT5M, RSF1, POLDIP3, HSPB2-C11orf52, LSS, PAXBP1-AS1, ZNF518B, UVRAG, C1orf226, MRPL24, MED22, DECR1, HIP1R, SH2D2A, TMEM256,
NOTCH1, UBE2J2, FAM149B1, HNRNPF, MIR4738, FOXO1, DMPK, FBXO9, GRTP1, SLC25A39, PNMA1, RREB1, SIRT4, RFX1, EYA3, LPCAT1, LGR4, DNAJC9, ULK3, TMEM17, DCAF7, DIPK2A, RTN2, ARHGEF16, SP6,
MVD, SOX12, CSRP1, CALM2, DNAJB2, HNRNPM, GNPDA1, GGH, RBPMS2, ZSCAN12, MTHFD2L, CPSF2, JARID2, EIF4A3, ITGA5, CDK17, KCTD15, SLC25A24, DCAF12, PPAT, GFI1B, ADAM15, LOC100505666, MPPE1, DPP8,
CCDC159, ARHGEF25, MIR92A1, KBTBD2, P2RX2, RTBDN, RMND5B, SKIDA1, ZFP36, CAPN15, RAB36, HIF1A, SMCHD1, CNPY3, SLC25A35, PRSS8, CARHSP1, GPRC5C, ULBP2, TRMO, ATP2A1, RBBP6, UBE2L3, PGAP6, EXOG,
NAXE, PGBD1, MAST3, RPS3, ANKMY2, ROMO1, SLC7A4, MUC1, OSER1, SNORD68, DEGS1, LMNA, CNN2, ATP6V0B, SUPT4H1, TRPM4, PLAGL2, PAN2, KDM4B, OLMALINC, ERG28, ACOT9, PHLDA2, MIR648, ZYG11A,
MIR193B, SACM1L, BAG2, CDCA4, SNORD104, GCAT, PLA2G12A, AFDN-DT, NDUFB1, GABRE, C20orf203, NHSL3, HMGA1, C19orf47, CLSPN, HINT2, TBC1D7, S100A5, MAP2K1, COL16A1, IVNS1ABP, SPG21, PARN, CRACR2B, SLC25A40,
BTF3L4, VCF1, FZD4, MLLT10, RPS2, MXI1, SWT1, TRIM24, FOXP4, MTMR14, NUCKS1, ENC1, CHCHD7, USP20, SMC5, TRAPPC5, CROCCP2, ATP6V0D1, MKRN2, TASP1, CALR, SH2B1, RCHY1, LOC727710, MCUR1,
WDR55, RNF213, FRYL, ZNF282, WDTC1, S100B, MMP15, CPXM1, CSRNP1, ASAP2, MCM3AP-AS1, MYH7B, UBOX5, NQO1, PLAGL1, ANKS1A, RPL7A, CREBZF, ABHD14A-ACY1, MIR1915, NPC2, LOC643339, LPAR5, CEP162, KLC1,
AP3S2, RASA1, HDGF, PPIF, DDI2, GPHA2, FGF5, MBOAT1, KLF9, CCDC28B, ABCB10, GPC5, XPA, E2F4, PLBD2, FUS, ZBTB8A, PLTP, CAMTA1, TRUB2, GLI4, RNASE7, PACS2, SMARCC2, GTF3A,
HMG20B, NHERF1, BLVRA, CAPRIN1, SYTL1, PPAN, LYPLAL1, APH1A, PTK2, ERLIN1, ZAP70, LDHD, SERINC5, ARMC10, HROB, DKFZP434J0226, RYR1, MPV17L2, LIN54, MPI, SELENOI, PRPS2, LZTR1, GBGT1, HSPA4,
CPLANE2, SRSF7, CALM3, DPH7, TUT1, ITGB3, CD2BP2, CS, ZNF252P, ZBTB34, RMC1, NDUFA3, CYBRD1, INO80, BCAT2, GPAT3, ZNF204P, RIPOR3, ELL2, SP100, CRIPT, LOC100133315, EGFL7, SNORD53, MIR22,
CILP, NACC1, TMEM9, BUB1B, GNG10, COQ4, NIPAL3, MACROD1, CAPN11, RAB5IF, NAMPT, IARS1, ZNF276, PRTFDC1, DHH, DLD, ATG16L2, STK4, USP46, BRPF3, LOC730101, ZBTB47, HNRNPH3, CD46, LRBA,
TAF6, STAG1, CD79A, MIR4674, SNORA10, ADNP, ENOSF1, RPS6KA1, DDIT4, CREB3L2, SLED1, UFSP1, TMEM192, SCRN3, FLJ22184, PDIK1L, E4F1, TMED5, OPLAH, AAMDC, FOSL2, ZFP91-CNTF, PALM, TRIM52, ANO10,
CRTAP, ZNF595, STAR, INPP5E, OTUD4, H2AC16, MRPS12, TRAF5, ATP6V0C, COASY, IMP3, CLCN2, TRIM47, SAMD4B, SRRD, MLH1, CCAR1, IFT140, FAM219B, OSTF1, UBR4, EIF4G3, SNRNP40, ELAVL3, P2RX6,
NAB2, ZDHHC8, FAM117A, C1GALT1, EML3, RCAN3AS, C4orf33, ZSCAN29, ZNF770, FOXA3, HDDC2, NDUFV1, CLTB, FYTTD1, ARPC4, CFAP68, PALD1, ELP1, ARHGEF1, MROH6, ARL1, PHF1, DNAAF2, GLI1, ARFGAP2,
YES1, LOC100129518, SYNC, MCCC1, KEAP1, MIR762, PLD6, ATXN7L2, CCDC92, VPS29, MAST2, TTC9B, PYCR1, COX11, USP3, SUOX, RGS19, UBE2R2, MICOS10-NBL1, ASAH2, GNAI3, FANCM, SPIDR, FOXA1, MIR497HG,
LOC100128593, SMPD2, DUS4L, DGCR5, ASXL1, FAM234A, PTGER3, NLN, STRA6, GPC6, UQCRQ, IGSF3, SETX, TMEM14C, DHX30, H4C2, CHCHD3, NSUN4, PIGY, EEF1A1, ENO1-AS1, DHX15, CEBPG, FBXL15, AMZ2P1,
MAP1S, FLT3LG, ARID4B, SGMS1, CFL1, ABITRAM, PURB, ABTB2, INPP5B, SNRNP25, IL15RA, NEDD4L, DDIAS, RASAL1, HAPSTR1, KRTAP10-1, TAS1R1, RNF32-DT, OSGEP, MIGA2, PSMG2, TMEM43, KIAA0513, UBE2Q2P1, CCDC93,
PPWD1, UXT, GPR84, UBR2, IGLL5, DCLRE1B, AXL, MLLT11, CEP83, ZDHHC14, G3BP2, KAT6B, HPS3, CNOT8, TXLNA, ZSWIM4, EIF3J, SYVN1, AMN1, IFNAR2, DGAT1, MIR3678, ZNF746, PRKAB2, SNX17,
SP2, LUZP1, CACNA1G, TMEM217, DDX55, RBX1, ATP6V1E1, MIR1292, TRADD, PRRT4, RNF24, RTL10, PLEKHH3, ARMH1, ATP6V0E1, NSD1, CETN4P, GADD45B, FKBP7, H2BC21, SMIM13, EIF3I, POLE3, ABCC13, FIBP,
AVPI1, SMARCD2, RPL10A, GHRL, KIF22, MCL1, IRAK2, NSL1, LOC100630918, DNTTIP1, TYMSOS, ASB11, KIF13A, SH3GL3, SGPL1, NPHP4, POLG, ECE1, SND1, MICU2, CASKIN1, MARCKSL1, SRF, POFUT4, CLDN6,
CCDC138, KANSL3, ZNF280A, FCHO2, LCTL, KIF15, SSBP3, MFSD12, SREK1, RTN4RL2, EME2, RBM33, PAK4, TMA16, GDE1, SCRT2, DBF4, CCT5, VAMP2, TMEM51, ATM, FBXO24, MAP3K5, IRF2BP1, OSCAR,
F8, SLC6A9, NFE2L2, ASH2L, NDUFAF6, DNAJC14, ZEB1, IDH2, ABHD14B, TMEM92, EXOC3L1, RFESD, SOS2, MIR3188, ST7, RNASE1, APC, PACC1, MIR4469, LRRC8B, RBL2, LOC145783, DLST, SAYSD1, CAPZA2,
PCTP, CAPNS1, LINC01816, DUSP12, SLC60A2, FBXW7, ECD, NUDT4B, DNM1, ECH1, PSMB5, PAXIP1, NLRX1, RAB29, LINC00339, COL7A1, MYOM1, AIFM3, CAV2, PPP1R14D, CAPN5, INHA, EXOSC4, GAS5, TPRA1,
SOCS3, CLUH, OIP5-AS1, MAP3K8, KRAS, HDDC3, FAM131A, CYB5R1, POLR3B, TPI1P2, UCA1, ZNF592, RNF41, COX6B2, MRGBP, PNP, VILL, HLCS, SHOX2, RHBDL1, SPIRE1, C21orf58, SNORA84, SLC10A3, SPACA9,
ZNF467, FZR1, MAPRE2, CDC7, ADGRA2, C11orf91, CAHM, SVIP, FBLN2, NSMF, NACA, ARF6, MAGI3, PDLIM5, AMPD2, ZFP41, PKMYT1, FOXD2, SBK3, DYRK3, L2HGDH, KDELR2, USP28, ZBED1, EBNA1BP2,
NEU3, ELMO2, PARP16, P3H1, ADGRE5, LZTS2, AFMID, MIR4706, PTMA, FN3K, ICAM4, AIP, MINDY2, ROM1, ZNHIT1, SKA2, CNPY4, UBQLN1, PRKCD, EIF5A2, TGIF2-RAB5IF, PRRT2, AFDN, NSFL1C, ISOC1,
RNF14, COPG2, ZNF655, MTFR1L, ENTPD4, SPHK2, UBR7, ANKRD13A, DDX17, CENPL, METTL21A, FBXL8, SLC39A13, RTL8A, PTGR1, ZNF620, GON7, MIR4492, GPBP1L1, TET1, MTRNR2L1, QKI, ECM2, PCBD1, HIPK2,
MAP3K1, RHPN1, USP7, HILPDA, IARS2, TMEM256-PLSCR3, UBALD2, NMRK1, KLRG2, FADS1, PROSER2, ITGB2, MIR99B, MTX1, TEN1-CDK3, DDX21, DONSON, NUP43, BORCS6, BLTP3A, GDI2, MAN1C1, TXNDC12, CPT2, LY6E,
EBPL, MIR4461, ZNF500, CAMK2N1, SPOP, KMT5B, MRPL36, CACNB3, MIR4521, ALG11, SMPD1, NUP214, MDM2, TUBGCP4, BACH1, VAV2, MED20, FABP6, ZNF785, RNF121, CLTCL1, HAUS4, MYO18A, UBAC2, AJM1,
RIPK2, RBM7, SGK2, TOP1, DYNC2I2, PCF11, PPP3R1, KREMEN2, PPP3CA, SYNGR3, SLC4A2, DNLZ, DCAF10, MAP1LC3B, ABO, C10orf71, TAB2, GABPB1, EGR1, RTN4R, SETD4, ZNF548, MAN2A2, MIDN, SUN2,
SNAPC1, UBE2J1, CHCHD4, ABHD5, RSRP1, CCNE1, USP14, CENPH, DHRS13, SNX15, PIGF, CAV1, MFSD2B, ZNF697, IL10RB, EDC4, PAQR7, ZBTB7B, PSEN2, COPS4, FARP2, RPRD2, SMIM14, PTGDR2, MINDY3,
ZNF250, NR1D1, NKTR, ANKHD1, TMEM38A, GMNN, PJA2, TMED2, ZNF48, SLBP, MIR647, MIMS2, CENPK, NELFA, EPS15, AP3M2, GFOD1, ZNF197, PLOD1, NTRK1, KLHL23, PEX26, TRAFD1, SLC38A5, RCSD1,
NFIC, SAT1, FAM47E, MIR17, ARHGEF12, GMDS, FBXO36, ZCWPW1, GET4, SEC16A, GYPC, WWC2-AS2, CTSC, RNF145, CR1L, UBTD1, OSBPL6, IER2, CHAC2, IRF2BP2, CHAF1A, CSNK1G2, PIK3CD-AS1, SPAG5, UBFD1,
ZNF574, MLST8, ZC3H8, PMAIP1, DNAAF1, PTCH1, CSNK2A1, DLX2, ADIPOR1, ORAI3, ABHD14A, UBE2H, DGCR11, EPRS1, LCORL, MIR1538, DRC8, VPS37A, MYL6B, SLC25A6, PAIP1, DOCK11, RNASE4, RASA2, CMKLR1,
TRMT1L, C5orf22, DNAJC27, NDC80, CEP68, RSRC2, VAMP5, PFKL, MRPL16, DIXDC1, BRWD1-AS1, KSR1, OCEL1, MIR4453HG, ABCC10, ADAM17, HIVEP2, HAT1, RNF170, CHD4, MIR942, FRG1BP, PIK3AP1, OPRL1, SIRPA,
HMGCS1, NR1H2, CLEC11A, MSLNL, SGTB, SCLT1, RSL24D1, MIR148B, PRKAA1, ZNF252P-AS1, SPRYD7, CWC22, PLD3, TNFRSF1A, CYB561A3, GABBR2, MRPS24, FGFRL1, HOOK3, PCYT1A, CDC42EP2, UBAP2, LMO4, NRSN2, PXMP2,
CHCHD1, RBM14, NKAPP1, AGPAT2, C2CD3, PPP1R3E, EFNA4, KHK, LOC100287042, ZBTB39, RPL18, GABPB1-IT1, MIR301B, GALNT2, PINK1, CCNB2, BAGE, KISS1R, RILPL2, CTPS2, BAGE2, HSPB1, ASB7, OPN3, CAMKK2,
LRRC20, ARL2BP, RAD51, JUNB, RAB1B, SNORA28, ATP5PO, KATNA1, CHRNA5, SMCO1, SMARCC1, SLTM, ZNF512B, MIR126, REEP5, COL6A5, SKI, CENPN, TSC1, TPP2, TRAPPC2L, PPFIA3, CENPO, CYP4V2, MAPKAPK5-AS1,
DNMT3B, MAML3, MIF4GD, PYDC1, MOB2, ATG4D, ARID1A, YWHAG, VPS13A, TMUB1, LOC283922, CCND1, PLEKHO1, ANP32E, DRC7, MARCHF3, TMEM191A, DMBX1, ZSCAN30, HPS4, SOX18, LGALS12, RCOR3, COLGALT1, JPT1,
EI24, FLVCR1-DT, SEMA6C, ECM1, PSMG1, PLEKHA8, BIN2, NR4A1, MIR199B, STIM2, PPM1J, ABHD17B, RPS12, SMARCA4, LOC100506368, KIF3C, ACAP3, NAA40, UBXN10, ENKD1, GATAD2A, INTS7, CCDC97, MON2, SPATC1L,
ZP3, LUC7L2, RPS6KA4, HEY2, TECPR2, CCDC180, CSGALNACT2, ITSN2, NEAT1, MAPKAPK5, SEC24C, TMEM91, THBS3, PPP1R14A, IKBKB, SNAP29, ZNF692, RAD50, HPD, DDX6, ZNF271P, TBC1D10C, PPP4R1, ARID2, SCARF2,
DENND1A, TMEM97, PLIN3, ANKRD13C, MAP3K11, UBR5, POMK, NME1-NME2, SPG7, BCAP29, GTF2E2, RNU12, AGBL5, TRPM7, RBM25, LOC100134368, C15orf61, FASTK, APLF, GTF2IRD1, MIR19B1, ZNF34, SF3B4, EHMT1, NEDD4,
ALAS2, ZNF76, GRK6, AP3M1, ASPNAT, HSDL1, TRIM14, FGFR4, ANAPC15, ERBB3, TINAGL1, AXDND1, SYF2, CD52, SAMD4A, SRPK2, SNAI1, METTL26, FLNC, ADD1, ZSCAN26, APPL2, GBA2, CPSF1, RRAGC,
MIR3936HG, SEPTIN11, SPRY2, ZPR1, CIZ1, LTK, PUM1, CPVL, EPS8L2, PPP1R12A, MRPL18, MEA1, DLX1, NME4, EEF1AKMT3, NCOA3, SLC1A5, GPR108, RSBN1, GTF2H5, GXYLT1, MIR1227, BATF2, HDAC3, FOS,
ABCA17P, ZC3H15, NFE2L1, ZBTB1, NDUFC2-KCTD14, ZNF391, NRDC, CTR9, TMEM158, MIR1226, ANKRD27, UBAP1, DPH6, ALG3, ROCK1P1, ZNF239, FBXL5, CEP250, MIR3150B, LDLR, ABT1, FPGS, MIR3191, RAC3, KANK2,
GON4L, TCP1, CEP120, TBXA2R, ATAD2B, DHRS3, IL13RA1, ZBTB42, KLF14, ITCH, LZIC, ICAM5, ACAD10, RANBP3, MYCL, LRRC8D, LRPPRC, GRPEL1, HMMR, LRRC4B, B4GALT1, TTBK2, KAT2B, ZNF7, C9orf43,
PGPEP1, DARS2, ECI1, PRELID3A, AGO3, NRBP1, SSR4P1, ESPN, RIPOR1, CPPED1, ACSL4, SLC39A8, RANBP1, PAICS, ARFRP1, ANTXR2, FASTKD5, EXOC4, RNF8, GNG12, WBP4, SLC22A5, CAMSAP2, METTL8, GGN,
C20orf96, FAM167B, CCDC43, TRIM35, LOC648691, PRKACB, SERAC1, ADD3, ZNF395, LPIN2, GLUD1, NRIP3, POLK, SLC45A3, TOB2, ATP5F1E, HIRA, MIR4252, EIF2B3, RAB1A, KIF26B, CLSTN1, ZFP36L1, GPR107, PTRHD1,
NOL9, TFAP4, SLC9B1, SP9, THAP5, NOL8, SNORA6, ZSCAN25, KRIT1, DDX59, PIERCE1, RAB8B, LIPT1, TK2, BMI1, STRIP2, TPRN, ZNF24, BCAT1, ESD, PRKAR1A, CTTN, EREG, FLYWCH2, NDUFV3,
ANKRD45, SLC1A4, SCO2, GOLGA2, LRP8, HINT3, GSR, RRM2, AHI1, KCNN1, CTCF, BLOC1S6, RAB3A, ZNF346, BCAR3, TUBB3, CHST14, LRP4, LOC113230, KIFC2, TBC1D22B, TXNDC9, GPR161, NFIA, BCAS4,
NECAP2, SNORD1C, IMP4, GDPGP1, EIF4EBP1, DOCK4, VPS26A, PER1, CORO7-PAM16, CLIC4, ZNF398, TRAPPC2, GPAT4, CRYBB1, ARHGAP21, PRKCG, P2RX6P, FBXO31, FKBPL, MYL12B, GEMIN7, CRK, KDM5B, LNP1, ELOC,
KCNN4, B4GALT5, ACD, SLC9A5, FBXO42, MYEOV, PITPNC1, UPF3A, TERC, CPQ, SNHG9, RAPGEF6, HP1BP3, TFR2, SLC45A4, GRK5, NUDT4, LOC440600, TMEM245, SDE2, DFFA, RNF122, TMC4, LETM1, ITPKA,
CRKL, QRFP, SLC25A23, AURKAIP1, SLC50A1, SULT2B1, SNHG6, MMADHC, SCAI, ZNF335, PPP1R14B, EMP3, FBXL13, PRCP, DNAJC16, AMACR, SGSH, FKBP3, LASP1, MIR1915HG, ANAPC16, HNRNPR, RNF44, CFAP418, LINC02870,
GDPD1, ADI1, DTNBP1, ZKSCAN2, WIPF3, KIF5A, CA11, NUTF2, EIF2B4, CENPS, ZBTB5, TRAK1, TM9SF3, MBLAC1, NEK8, RHPN1-AS1, RUSC1-AS1, PLEKHA2, CORO7, NPTXR, MIR3648-1, SWSAP1, PSAT1, ATP5MG, MIR4729,
ZBTB35, TSC22D4, NXPH3, ETNK1, COQ8A, CD47, NT5DC2, NOP14, ADA, TBX19, ILF3, ZBTB17, NFATC3, MAP3K10, NFS1, MSRB1, RNF139, MTMR10, GTF2I, APEX1, PSD, SSR1, BBS12, AQP3, PDSS2,
RASGRP2, SNX9, ARL8B, CSNK1G1, PPM1D, PPP1R13L, SPHK1, UBN2, SLC31A2, C6orf89, DRAM1, PPP1R2, CAB39L, CNTROB, MUS81, BRD3, CTSL, NOB1, LOC100270746, ANKRD52, PIGB, SCD, MIR3128, DEDD2, REEP3,
ISOC2, DNALI1, AHI1-DT, RNF138, RRM2B, CRTC3, ATL1, CREM, KNOP1, FXYD5, SLC29A3, ANG, OXLD1, SIRT1, TMTC4, RSAD1, INTS9, SWI5, MINDY4, NELFB, LMAN2L, UBE2D3, KDM7A, DHRS12, WDR5,
TELO2, ZSCAN32, DAZAP1, PCNT, TNPO3, B3GNT4, SARS2, VAPA, HES2, SRGN, ABHD2, ASB16-AS1, SLC27A2, HIPK3, ASCC1, TMC8, PRRT3, CCDC106, WFDC3, ZNF485, PRCD, MIR18A, TSEN54, PLEKHO2, CLIP2,
KDM3B, MMRN2, PYCARD, SNORA33, MAPKBP1, SCARB2, ENO1, ZDHHC12, ARL2, AKIRIN2, ZDHHC18, LMTK3, PCGF2, N4BP1, ACBD6, ATP6V1F, NMT2, LRIG2, MIR9-1, DNAJC9-AS1, MED7, MICALL2, HIBADH, FBXW4P1, PRDM15,
H2AC21, SPRY4, ZSCAN31, DNA2, PCM1, BCLAF1, ZFP91, SYNJ1, DELE1, ENSA, GCKR, PBLD, SPC24, NUDCD2, GAN, PPBPP2, TSNAX-DISC1, TENT4A, CDK5RAP3, H2BC5, SPAG9, THAP7-AS1, NUDT18, CERT1, SLC2A12,
ALDH4A1, SLC29A2, ADM, OFD1, CRELD1, ACSM3, THRSP, SACK1A, SMG9, EP400, NTMT1, LARP1B, JAK2, LINC01011, ZDHHC2, MYLK4, FRG1, NUP133, NDFIP1, APOO, LDB1, TIMM17A, UCP2, SPATS2, PXDC1,
TEAD2, XKR7, HDAC11, ST7-OT4, PPM1F, IPO13, AKAP1, CTNNBIP1, NEK9, CUL3, GOLM2, CIB1, BID, ZNF777, ZNF600, MIR3618, MTA2, PPP1CC, ANKRD30BL, FSCN1, UBXN2A, PCK2, GALNT12, RABL6, IDUA,
DXO, HEMGN, RNF144A, KLK1, EXPH5, CYRIB, CLASP2, NECTIN2, DIAPH3, SPATA2L, ZBTB26, RELL2, D2HGDH, THG1L, LOC100507346, CYB561, HPRT1, PPP1CA, SYPL1, DBP, RALB, LOC284865, CNOT7, ZNF326, PLEKHA3,
DDX39B, TSSK2, JAGN1, CFAP298, PIGV, PIEZO1, RNU11, RSPH14, MRPL55, RABIF, HELZ, TMEM35B, RAC1, MAPK1, TEX30, RAB6A, ABHD3, NXPE3, DTD1, PIM2, HLTF, MBD6, PSMC5, SOAT1, RNF183,
STX1B, CD151, KLHL17, MT2A, ZNF322, ETV1, NTN3, KRT2, CTNNAL1, CHD8, ZDHHC1, PLEKHA4, LRIF1, TMLHE, NTAN1, SLC19A2, SLC52A2, TMEM221, P2RX1, FUT2BP, TFB1M, TSPAN31, PPP4C, SCMH1, LIN28B,
SMAGP, HES4, LETM2, HGSNAT, CFAP77, GATA1, S100PBP, CENPP, SRPK1, CIAO3, ZNF546, IBTK, SLC9D1, ELK4, CRYBG2, KNL1, TOE1, BBLN, STX12, RAB32, ZNF174, PRPF6, MRPL12, HEMK1, ALKBH7
